Organism: Homo sapiens
Source: ChEA3 tissue library, ovary
Content: genes co-expressed with the factor in samples of this tissue

Co-expressed genes (300):
GEMIN6, CHMP3, TAS2R39, CROCCP3, APOBEC3C, LTBP2, CKAP2L, ZNF750, YBX1P1, OR10J8P, RPP14, ATG7, REDIC1, DROSHA, EFHD2, COPZ2, FAM133DP, TBCK, INPP4A, SCGB3A2, RP11-1109M24.14, RP11-617J18.1, LPAR4, AC000367.1, DRC11,
AC091493.1, LRRC69, BCL7B, EIF3K, SLC25A48, CCT6A, GMPS, GBP1P1, AC156455.2, MTMR12, KCNAB1, MPHOSPH9, AC009022.1, RP11-434C1.6, TLK2, ZNF302, ZNF767P, SLC18A1, ZNF670-ZNF695, AC007163.1, GPM6A, AKR1B1P1, OR2G3, RPL32P3, CYP3A43,
ZCWPW2, ORC4, KLRK1, JADE2, NDUFB4, TUBBP1, GDPGP1, RP11-575G13.2, PARP3, RLIMP1, TMEM182, RP3-525L6.2, NCALD, STK11, DR1, FAT2, SETD6, NME7, NANOG, RPSAP48, RASGRP3, PAQR7, PACRGL, TBR1, RP11-619A10.1,
PNPO, VDAC1P8, TRIM22, SPMIP8, TLCD2, KCNJ2, TBC1D3I, DSC2, OR2A13P, BNIP3P41, FXYD5, NPFFR1, RP1-296G17.3, RBBP6, VPS41, MAP3K12, MAN1C1, HIF3A, MLLT3, TRPV6, CH17-64J14.4, CHCHD3, SLC4A1, RND1, MAP3K7CL,
RP11-503N18.5, MTERF4, PPTC7, SLC71A3P, SHOX, RP11-514P8.6, CR1, PSG2, RP11-362F19.2, DASS-23B5.1, KDM3A, FTO, CFLAR, GFI1B, SULT1B1, AADACL4, ZNF589, PTPN18, MORN1, CATSPERH, CLEC1A, DNAJC28, CTD-2049O17.1, NAP1L6P, LRRC34,
ZNF726, RP11-10O17.1, RPL36AP48, DPY19L2P2, RUFY3, TRIM24, CSNK1A1, QRICH2, LENG9, GCM1, NDUFB5P1, GTF2IRD2P1, POU5F1B, CES3, AP003068.18, ZC3H13, CRYBB2P1, RP11-354K4.1, ETFBKMT, AKR1B1P7, CABP4, TCTN1, GRM6, RP11-382B18.3, PRORY,
TUT7, CD3G, KLHL33, PGBD4, RAB35, WDR19, HYCC2, GPR157, C4orf36, XXBAC-BPG181M17.5, FOXL2NB, KCNJ3, IFFO1, STARD8, RPS20P4, VPS52, KAT7, UNGP1, ZNF789, CDK5RAP2, DRICH1, COX7B, GALT, TLK2P1, RP11-489M13.1,
C3, MRPL28, GLB1L, CA6, CCT3, CNNM2, SMAP2, SLITRK5, OSTCP8, CTD-2311M21.2, RPSAP36, MMACHC, ACBD7, RPS6P20, ATP7B, PCDHGA10, DCAF5, HMGB1P8, DNAAF1, CD300E, LYPD4, HOXB13, MTRFR, AC063976.7, DELEC1,
SH3D19, LILRB4, FITM2, ASAP2, SDHAP1, LIN52, KB-1980E6.2, PDXDC2P, POPDC2, PCDHGB8P, CCDC90B, OAZ1, ACAP1, PLD4, PHACTR3, RP1-217P22.2, DGKI, CDK10, CNOT2, FER1L5, HSD3BP4, VANGL1, MTND5P1, RP11-310N16.1, LAMB4,
SLC7A15P, CTB-23I7.3, RP11-820K3.3, ZNF766, DZANK1, CD84, ZNF662, NICN1, TRPV1, AKR1B1P2, AICDA, MX2, WASH6P, SPATA6L, ARL11, HNRNPA3P6, RPL29P25, GTF2IRD1P1, CD209, STOML1, ARSF, BLOC1S1, SPATA31G1, AKTIP, RP4-701O16.5,
HEPACAM, PCDHB1, FNBP4, CTD-2583A14.10, NEUROD1, FTLP6, CAGE1, SENP6, AL136097.1, RBMX2P5, RPL6P27, GUSBP8, HVCN1, MYADML, CLK2, FTHL17, PLA2G4D, AC066615.1, TUBE1, RP11-15G8.1, SLC16A14P1, PPP4R3C, RP11-635N19.2, SLC39A6, APOBEC3G,
NADK2, KCNB1, PLEKHM3, ZNF713, DIAPH2, GPR85, AC109486.1, AC064850.4, CA5A, IPO7P1, GSG1, MYL6P4, NDUFV3, ABHD18, AC055733.1, UGT2A1, RP4-592A1.2, SLFN5, ZNF814, EVC2, CHST6, TEP1, CDC73, RIPPLY3, AC010287.1

Transcription factor: BCL6 (BCL6 transcription repressor)
